# positive regulation of antimicrobial humoral response

Organism: Mus musculus
Source: Gene Ontology annotations
Aspect: biological process
Evidence codes: IBA biological aspect of ancestor; IDA direct assay; IEA electronic annotation; ISO sequence orthology

Any process that activates or increases the frequency, rate, or extent of an antimicrobial humoral response.

Genes annotated directly (2):
- Camp (cathelicidin antimicrobial peptide): involved in, ISO; IEA
- Acod1 (aconitate decarboxylase 1): involved in, IDA PMID:23610393; IBA; IEA; ISO

Further genes annotated to more specific terms (5):
- Il17a (interleukin 17A)
- Il17f (interleukin 17F)
- Klk7 (kallikrein related-peptidase 7 (chymotryptic, stratum corneum))
- Pgc (progastricsin (pepsinogen C))
- Nod2 (nucleotide-binding oligomerization domain containing 2)

Identifier: GO:0002760
Synonyms: up regulation of antimicrobial humoral response; up-regulation of antimicrobial humoral response; upregulation of antimicrobial humoral response
Parent terms: is a regulation of antimicrobial humoral response; is a positive regulation of response to biotic stimulus; is a positive regulation of humoral immune response; is a positive regulation of defense response; is a positive regulation of response to external stimulus
Regulates: positively regulates antimicrobial humoral response
Child terms with annotated genes: positive regulation of antimicrobial peptide production (5)
